peptidoglycan binding
Escherichia coli K-12, Gene Ontology annotations

Interacting selectively and non-covalently, in a non-covalent manner, with peptidoglycan, any of a class of glycoconjugates found in bacterial cell walls.

Identifier: GO:0042834
Parent terms: is a glycosaminoglycan binding
Aspect: molecular function
Evidence codes: IBA biological aspect of ancestor; IDA direct assay; IEA electronic annotation; RCA reviewed computational analysis; TAS traceable author statement

Genes annotated directly (8):
- damX (cell division protein DamX): enables, IDA PMID:19880599; IEA
- dedD (cell division protein DedD): enables, IDA PMID:19880599; IEA; IBA
- ftsN (cell division protein FtsN): enables, IEA
- lpp (murein lipoprotein): enables, TAS PMID:1527082; IEA
- motB (motility protein B): enables, RCA PMID:8057857
- ompA (outer membrane protein A): enables, RCA PMID:27866852
- rlpA (rare lipoprotein RlpA): enables, IEA
- ytfB (cell division protein YtfB): enables, IEA
